NEK5
Homo sapiens, Harmonizome dataset Kinase Library Serine Threonine Kinome Atlas

NIMA related kinase 5 (NCBI Entrez Gene Database, 341676)

Set type: kinase
Association: substrate-kinase associations from high-thorughput phosphoproteomics data
Measurement: protein phosphorylation by PSPA

Genes (100):
MRE11, PDLIM5, EPS8L1, ATXN2L, ACTG1, OBI1, RBM14, ARAP3, KHDRBS1, ATM, SHC1, TGIF2LX, TGIF2LY, UTP15, CORO1A, SNAP25, CCT3, ARMC1, TTN, LRCH2, AP1M1, OSBPL8, VDR, ATXN1, AHNAK,
LRBA, CMKLR1, BLM, CEACAM1, KCNQ1, LDB1, MYH9, PRRC2B, PARVB, ARVCF, NIN, ABCA8, FRMD4B, MYO18A, PTGDR2, BICD2, RPL18, ADAR, MOB3A, SLC12A7, CEP135, MIGA2, FRK, PACSIN2, GIPC1,
FHOD1, RACK1, DAPK3, SIT1, HDAC4, PNP, SRRM2, GNA15, RPA2, LMNB2, MEPCE, EEF1G, CKAP5, DIAPH1, CDC42EP1, ABI1, ADCY5, ADCY2, KCNA5, USP9X, FRYL, CHCHD3, DENND1B, DSP, TRRAP,
PIP4K2A, CLCN7, RAPH1, CAMSAP2, TBC1D5, SHB, ARPP21, RHPN2, TNFRSF4, HASPIN, TRA2B, FAM169A, PALS1, GIT1, TRIM24, TYRO3, ACTB, DDX10, DUT, FOXO3, PPP1R12C, TARDBP, DMWD, MAP4K1, RET
